# negative regulation of toll-like receptor 2 signaling pathway

Organism: Canis lupus familiaris
Source: Gene Ontology annotations
Aspect: biological process
Evidence codes: IEA electronic annotation

Any process that stops, prevents, or reduces the frequency, rate, or extent of toll-like receptor 2 signaling pathway.

Genes annotated directly (1):
- MFHAS1 (multifunctional ROCO family signaling regulator 1): involved in, IEA

Identifier: GO:0034136
Synonyms: negative regulation of TLR2 signaling pathway; negative regulation of toll-like receptor 2 signalling pathway
Parent terms: is a negative regulation of immune system process; is a negative regulation of signal transduction; is a regulation of toll-like receptor 2 signaling pathway
Regulates: negatively regulates toll-like receptor 2 signaling pathway
